Autosomal dominant distal nebulin myopathy
Homo sapiens, Orphanet rare diseases and associated genes

Identifier: ORPHA:708123
Parent terms: is a Autosomal dominant distal myopathy

Associated genes (1):
- NEB (nebulin): disease-causing germline mutation(s), PMID:40091977 PMID:30679003
